Gene class: Elevated expression in esophagus (tissue)
Species: Homo sapiens
Database: Human Protein Atlas

Genes (435):
- S100A16 (S100 calcium binding protein A16): (tissue enhanced, 2382.1 nTPM)
- GJB2: (group enriched, 779.9 nTPM)
- KLRG2: (tissue enhanced, 3.7 nTPM)
- EDN2: (tissue enhanced, 20.2 nTPM)
- CLDN7: (tissue enhanced, 324.6 nTPM)
- BNC1: (tissue enhanced, 12.0 nTPM)
- RNF225: (tissue enhanced, 5.6 nTPM)
- ABTB3: (tissue enhanced, 28.3 nTPM)
- FGFR3: (tissue enhanced, 126.6 nTPM)
- HEPHL1: (group enriched, 4.2 nTPM)
- MROH6: (tissue enhanced, 23.1 nTPM)
- KLK11: (tissue enhanced, 311.1 nTPM)
- S100A2: (tissue enhanced, 3547.5 nTPM)
- NBEAL2: (tissue enhanced, 99.0 nTPM)
- ADGRF4: (tissue enhanced, 17.5 nTPM)
- RHOV: (tissue enhanced, 210.1 nTPM)
- NIPAL1: (tissue enhanced, 20.5 nTPM)
- SYTL1: (tissue enhanced, 98.8 nTPM)
- SCNN1B: (tissue enhanced, 80.6 nTPM)
- TMEM40: (group enriched, 213.6 nTPM)
- SH2D3A: (tissue enhanced, 31.2 nTPM)
- EVPL: (tissue enhanced, 289.2 nTPM)
- ESPL1: (tissue enhanced, 14.2 nTPM)
- P2RY2: (tissue enhanced, 27.5 nTPM)
- UPK3BL1: (tissue enhanced, 259.9 nTPM)
- DAPP1: (tissue enhanced, 23.5 nTPM)
- C6orf132: (tissue enhanced, 142.8 nTPM)
- PLD2: (tissue enhanced, 62.1 nTPM)
- CALML3: (tissue enhanced, 823.1 nTPM)
- NCCRP1: (group enriched, 439.6 nTPM)
- SPINK7: (group enriched, 627.5 nTPM)
- IRX4: (tissue enhanced, 14.2 nTPM)
- PPP1R13L: (tissue enhanced, 157.3 nTPM)
- KLC3: (tissue enhanced, 24.9 nTPM)
- RIPK4: (tissue enhanced, 69.6 nTPM)
- KLK10: (group enriched, 136.1 nTPM)
- ULBP2: (tissue enhanced, 5.9 nTPM)
- HSPB1: (tissue enhanced, 6918.5 nTPM)
- SLC7A5: (tissue enhanced, 96.2 nTPM)
- SACK1B: (tissue enhanced, 12.4 nTPM)
- UNC93A: (group enriched, 4.8 nTPM)
- FUT6: (tissue enhanced, 76.6 nTPM)
- EPGN (epithelial mitogen): (tissue enriched, 46.0 nTPM)
- CBLC: (tissue enhanced, 38.2 nTPM)
- IL18: (tissue enhanced, 117.0 nTPM)
- LGALS7: (tissue enhanced, 613.2 nTPM)
- SACK1F: (tissue enhanced, 18.9 nTPM)
- ECM1: (tissue enhanced, 1332.1 nTPM)
- DUOXA1: (tissue enhanced, 137.2 nTPM)
- ITPKC: (tissue enhanced, 94.0 nTPM)
- DMRTA2: (tissue enhanced, 1.4 nTPM)
- DSP: (tissue enhanced, 437.5 nTPM)
- RHCG: (group enriched, 3828.0 nTPM)
- FAM3D: (group enriched, 270.0 nTPM)
- IL36RN: (tissue enhanced, 26.1 nTPM)
- STAP2: (tissue enhanced, 89.7 nTPM)
- LY6D: (tissue enhanced, 2201.7 nTPM)
- TGM3: (tissue enriched, 1777.7 nTPM)
- FAM110C: (tissue enhanced, 30.3 nTPM)
- CLIC3: (group enriched, 434.5 nTPM)
- LTB4R: (tissue enhanced, 99.2 nTPM)
- CRCT1: (tissue enhanced, 1886.5 nTPM)
- SERPINB1: (tissue enhanced, 497.6 nTPM)
- EPHA1 (EPH receptor A1): (group enriched, 55.7 nTPM)
- NKX2-8: (group enriched, 1.6 nTPM)
- ANKRD22: (tissue enhanced, 18.0 nTPM)
- SPRR2F: (group enriched, 253.6 nTPM)
- SPNS2: (tissue enhanced, 50.0 nTPM)
- HAS3: (tissue enhanced, 32.1 nTPM)
- LPAR5: (tissue enhanced, 20.8 nTPM)
- IQANK1: (tissue enhanced, 39.7 nTPM)
- PGLYRP4: (group enriched, 7.3 nTPM)
- TUBA1C: (tissue enhanced, 435.6 nTPM)
- ARHGAP40: (group enriched, 25.1 nTPM)
- INAVA: (tissue enhanced, 41.7 nTPM)
- ST14: (tissue enhanced, 108.0 nTPM)
- N4BP3: (tissue enhanced, 15.3 nTPM)
- GABRP: (tissue enhanced, 161.4 nTPM)
- CAPN14: (tissue enriched, 175.1 nTPM)
- IVL: (group enriched, 294.3 nTPM)
- LY6K (lymphocyte antigen 6 family member K): (tissue enhanced, 12.0 nTPM)
- CRYBG1: (tissue enhanced, 65.5 nTPM)
- TMPRSS11B: (tissue enhanced, 382.6 nTPM)
- SOX15: (tissue enhanced, 85.9 nTPM)
- ENDOU: (tissue enhanced, 80.6 nTPM)
- ANXA8: (tissue enhanced, 174.6 nTPM)
- PI3: (tissue enhanced, 2187.8 nTPM)
- EHF: (tissue enhanced, 196.3 nTPM)
- ATG9B: (tissue enhanced, 9.9 nTPM)
- TACSTD2: (tissue enhanced, 1245.4 nTPM)
- PLEKHN1 (pleckstrin homology domain containing N1): (tissue enhanced, 58.4 nTPM)
- TICRR: (tissue enhanced, 4.0 nTPM)
- SERPINB4: (group enriched, 92.0 nTPM)
- KLK9: (tissue enhanced, 5.0 nTPM)
- B3GNT8: (tissue enhanced, 11.8 nTPM)
- CERS3: (tissue enhanced, 53.1 nTPM)
- REEP4: (tissue enhanced, 90.4 nTPM)
- TMPRSS11A: (group enriched, 80.9 nTPM)
- ALDH3B2: (tissue enhanced, 157.7 nTPM)
- CFAP20DC: (group enriched, 8.1 nTPM)
- IL20RB: (group enriched, 121.1 nTPM)
- MPZL3: (tissue enhanced, 32.0 nTPM)
- SNX31: (tissue enhanced, 6.1 nTPM)
- S100A10: (tissue enhanced, 2017.3 nTPM)
- DHRS1: (tissue enhanced, 70.4 nTPM)
- KRT13: (tissue enhanced, 38499.7 nTPM)
- CXCL17: (group enriched, 125.8 nTPM)
- CYSRT1: (tissue enriched, 460.4 nTPM)
- C3orf80: (group enriched, 4.3 nTPM)
- ZNF365: (group enriched, 9.6 nTPM)
- DSG3 (desmoglein 3): (tissue enhanced, 296.1 nTPM)
- PRSS27: (group enriched, 374.0 nTPM)
- CRYBG2: (group enriched, 61.7 nTPM)
- EHD3: (tissue enhanced, 40.9 nTPM)
- SDC1: (tissue enhanced, 467.3 nTPM)
- TTLL12: (tissue enhanced, 98.6 nTPM)
- NUAK2: (tissue enhanced, 55.1 nTPM)
- SULT2B1 (sulfotransferase family 2B member 1): (tissue enhanced, 305.3 nTPM)
- TMEM79: (tissue enhanced, 136.8 nTPM)
- PRSS22: (tissue enhanced, 77.9 nTPM)
- LYPD2 (LY6/PLAUR domain containing 2): (tissue enriched, 338.7 nTPM)
- SOX2: (tissue enhanced, 22.9 nTPM)
- CBR3: (tissue enhanced, 64.8 nTPM)
- RNF222 (ring finger protein 222): (tissue enhanced, 16.6 nTPM)
- BNIPL: (group enriched, 118.3 nTPM)
- C1orf116: (tissue enhanced, 98.1 nTPM)
- EMP1: (tissue enhanced, 1936.4 nTPM)
- KRT3: (group enriched, 2.9 nTPM)
- CYP4F22: (tissue enhanced, 18.7 nTPM)
- RNF39: (tissue enhanced, 24.4 nTPM)
- NHERF1: (tissue enhanced, 348.1 nTPM)
- MXD1: (tissue enhanced, 125.8 nTPM)
- USH1G: (tissue enhanced, 7.5 nTPM)
- PGD: (group enriched, 483.2 nTPM)
- GGT6: (tissue enhanced, 49.6 nTPM)
- RABGGTA: (tissue enhanced, 63.4 nTPM)
- KLF5: (tissue enhanced, 226.7 nTPM)
- CIMAP2: (tissue enhanced, 11.9 nTPM)
- UPK3B: (group enriched, 64.1 nTPM)
- IGHV3-74: (tissue enhanced, 81.9 nTPM)
- CAPNS2: (tissue enhanced, 82.6 nTPM)
- PLA2G3: (group enriched, 14.0 nTPM)
- TMPRSS11E: (tissue enhanced, 210.0 nTPM)
- VSIG10L: (tissue enhanced, 69.2 nTPM)
- TINCR: (tissue enhanced, 37.8 nTPM)
- JUP: (tissue enhanced, 914.3 nTPM)
- TGFA: (tissue enhanced, 24.0 nTPM)
- MUC4: (tissue enhanced, 18.5 nTPM)
- OVOL1: (tissue enhanced, 55.4 nTPM)
- KRT24: (group enriched, 167.8 nTPM)
- TRIM16: (tissue enhanced, 141.5 nTPM)
- ALOX12: (tissue enhanced, 47.5 nTPM)
- CDCP1: (tissue enhanced, 35.8 nTPM)
- SLURP1: (group enriched, 1037.0 nTPM)
- PLEKHM1: (tissue enhanced, 29.0 nTPM)
- DEGS2: (tissue enhanced, 36.8 nTPM)
- SMAGP: (tissue enhanced, 136.4 nTPM)
- RAET1G: (tissue enhanced, 13.8 nTPM)
- ZNF185: (tissue enhanced, 317.2 nTPM)
- IGHJ3: (tissue enhanced, 34.2 nTPM)
- TMPRSS11F: (group enriched, 14.2 nTPM)
- CEACAM6: (tissue enhanced, 194.9 nTPM)
- FOXN1: (tissue enhanced, 17.4 nTPM)
- EVPLL: (tissue enhanced, 17.1 nTPM)
- TRNP1: (tissue enhanced, 81.2 nTPM)
- H2BC7: (tissue enhanced, 8.2 nTPM)
- CSTA: (tissue enhanced, 5787.1 nTPM)
- ALS2CL: (tissue enhanced, 35.3 nTPM)
- EDAR: (tissue enhanced, 3.5 nTPM)
- SLC7A1: (tissue enhanced, 52.1 nTPM)
- BMAL2 (basic helix-loop-helix ARNT like 2): (tissue enhanced, 26.1 nTPM)
- ENSG00000289282: (tissue enhanced, 8.4 nTPM)
- GIPC1: (tissue enhanced, 338.2 nTPM)
- C15orf62: (tissue enhanced, 25.4 nTPM)
- TXN: (tissue enhanced, 1237.8 nTPM)
- CPA4: (tissue enhanced, 21.0 nTPM)
- PGLYRP3: (group enriched, 27.2 nTPM)
- GRHL1: (tissue enhanced, 114.7 nTPM)
- C1QTNF3: (tissue enhanced, 31.2 nTPM)
- SERPINB2: (tissue enhanced, 224.8 nTPM)
- SUSD4: (tissue enhanced, 46.6 nTPM)
- NECTIN1: (tissue enhanced, 121.1 nTPM)
- CCDC190: (tissue enhanced, 2.5 nTPM)
- MUC21: (tissue enhanced, 662.0 nTPM)
- MAL: (tissue enhanced, 2851.1 nTPM)
- TMEM154: (tissue enhanced, 19.1 nTPM)
- GPR87: (tissue enhanced, 42.1 nTPM)
- S100A7A: (group enriched, 5.7 nTPM)
- KLK7: (tissue enhanced, 90.8 nTPM)
- IRF6: (tissue enhanced, 86.6 nTPM)
- GJB6 (gap junction protein beta 6): (tissue enhanced, 212.4 nTPM)
- RHOD (ras homolog family member D): (tissue enhanced, 185.7 nTPM)
- OTUB2 (OTU deubiquitinase, ubiquitin aldehyde binding 2): (group enriched, 3.7 nTPM)
- SPRR2D: (tissue enhanced, 1960.9 nTPM)
- MAB21L4: (tissue enhanced, 189.6 nTPM)
- DEFB103A: (tissue enhanced, 6.3 nTPM)
- CXCR2: (tissue enhanced, 25.7 nTPM)
- PROM2: (tissue enhanced, 84.0 nTPM)
- KLK13 (kallikrein related peptidase 13): (tissue enhanced, 739.7 nTPM)
- SCEL: (tissue enhanced, 350.3 nTPM)
- GJB3: (group enriched, 75.8 nTPM)
- EPN3: (tissue enhanced, 34.8 nTPM)
- CARD14: (tissue enhanced, 9.0 nTPM)
- CAPN1: (tissue enhanced, 267.3 nTPM)
- HCAR3: (tissue enhanced, 16.6 nTPM)
- KRT32: (group enriched, 5.5 nTPM)
- GSDMC: (tissue enhanced, 33.0 nTPM)
- COXFA4L2: (tissue enhanced, 399.1 nTPM)
- RAET1L: (group enriched, 45.6 nTPM)
- LTB4R2: (tissue enhanced, 36.1 nTPM)
- FABP5: (tissue enhanced, 4866.2 nTPM)
- GNA15: (tissue enhanced, 99.4 nTPM)
- CDA: (tissue enhanced, 107.9 nTPM)
- SDCBP2 (syndecan binding protein 2): (tissue enhanced, 140.3 nTPM)
- SIM2: (group enriched, 29.1 nTPM)
- SLURP2 (secreted LY6/PLAUR domain containing 2): (tissue enhanced, 866.6 nTPM)
- TSPO: (tissue enhanced, 704.4 nTPM)
- SYT8: (tissue enhanced, 28.0 nTPM)
- TMEM265: (tissue enhanced, 9.0 nTPM)
- EFNA3: (tissue enhanced, 29.0 nTPM)
- HOPX: (tissue enhanced, 712.1 nTPM)
- TRIM29 (tripartite motif containing 29): (tissue enhanced, 699.7 nTPM)
- IL12A: (tissue enhanced, 4.1 nTPM)
- IPPK: (tissue enhanced, 30.7 nTPM)
- HES2: (tissue enhanced, 32.0 nTPM)
- CLCA4: (tissue enhanced, 352.4 nTPM)
- CKMT1B: (tissue enhanced, 73.3 nTPM)
- DKK4: (tissue enhanced, 4.6 nTPM)
- BARX2: (tissue enhanced, 142.8 nTPM)
- KRT16 (keratin 16): (tissue enhanced, 1008.0 nTPM)
- NOD2 (nucleotide binding oligomerization domain containing 2): (tissue enhanced, 9.5 nTPM)
- IFNE: (tissue enhanced, 1.4 nTPM)
- GJB5: (tissue enhanced, 98.0 nTPM)
- SBSN: (tissue enhanced, 1012.5 nTPM)
- ZBTB7C: (tissue enhanced, 38.6 nTPM)
- C19orf33: (tissue enhanced, 689.2 nTPM)
- MYEOV: (tissue enhanced, 10.8 nTPM)
- ALDH3A1: (tissue enhanced, 504.2 nTPM)
- SPRR2A: (tissue enhanced, 5424.3 nTPM)
- GRPEL2: (tissue enhanced, 42.9 nTPM)
- CDKN2B: (tissue enhanced, 37.2 nTPM)
- PLEKHG6: (tissue enhanced, 24.5 nTPM)
- KLK12: (group enriched, 77.6 nTPM)
- TNFSF9: (tissue enhanced, 9.6 nTPM)
- ZNF724: (tissue enhanced, 2.4 nTPM)
- IL36B: (group enriched, 2.1 nTPM)
- WNT7B: (tissue enhanced, 11.7 nTPM)
- LCN1: (group enriched, 12.5 nTPM)
- TMPRSS13: (tissue enhanced, 14.3 nTPM)
- CRNN: (tissue enhanced, 5227.7 nTPM)
- FGFBP1 (fibroblast growth factor binding protein 1): (tissue enhanced, 412.9 nTPM)
- SACK1G: (tissue enhanced, 49.7 nTPM)
- FAM25G: (group enriched, 20.8 nTPM)
- RAB38: (tissue enhanced, 47.9 nTPM)
- FOXI2: (tissue enhanced, 1.8 nTPM)
- EPHA2: (tissue enhanced, 142.7 nTPM)
- IGHJ4: (group enriched, 196.2 nTPM)
- KRT78: (tissue enriched, 880.3 nTPM)
- PADI3: (group enriched, 16.4 nTPM)
- LAD1: (tissue enhanced, 349.5 nTPM)
- RNF223: (group enriched, 25.8 nTPM)
- CLDN4: (tissue enhanced, 317.9 nTPM)
- HCAR2 (hydroxycarboxylic acid receptor 2): (tissue enhanced, 39.2 nTPM)
- SH3BP1: (tissue enhanced, 38.9 nTPM)
- ENSG00000289700: (tissue enhanced, 1.2 nTPM)
- S100A7: (tissue enhanced, 1264.3 nTPM)
- SAPCD2 (suppressor APC domain containing 2): (tissue enhanced, 8.2 nTPM)
- NLRX1: (tissue enhanced, 39.0 nTPM)
- IL36A: (group enriched, 385.8 nTPM)
- EPS8L2: (tissue enhanced, 184.2 nTPM)
- IL1A: (tissue enhanced, 13.5 nTPM)
- IL36G: (group enriched, 13.3 nTPM)
- PADI1: (tissue enriched, 84.3 nTPM)
- MPZL2: (tissue enhanced, 208.1 nTPM)
- SOX21: (group enriched, 9.6 nTPM)
- NKX6-1: (group enriched, 8.4 nTPM)
- TMEM45B: (tissue enhanced, 64.1 nTPM)
- CRB3: (tissue enhanced, 52.7 nTPM)
- IGLV5-45: (group enriched, 37.9 nTPM)
- CTNNBIP1: (tissue enhanced, 168.6 nTPM)
- SACK1A: (tissue enriched, 59.6 nTPM)
- RAET1E: (tissue enhanced, 37.6 nTPM)
- RND3: (tissue enhanced, 146.1 nTPM)
- TTC22: (tissue enhanced, 104.7 nTPM)
- SLC4A11: (group enriched, 19.3 nTPM)
- SPINT1: (tissue enhanced, 223.2 nTPM)
- S100A14: (tissue enhanced, 3629.8 nTPM)
- TMEM184A: (tissue enhanced, 88.1 nTPM)
- SLC39A2: (tissue enhanced, 18.0 nTPM)
- TP53AIP1: (group enriched, 24.8 nTPM)
- SPRR1B: (tissue enhanced, 2176.6 nTPM)
- KRT6B: (tissue enhanced, 923.4 nTPM)
- RAB25: (tissue enhanced, 407.1 nTPM)
- FBXW10B: (tissue enhanced, 7.8 nTPM)
- DEFB4B: (group enriched, 9.6 nTPM)
- TP63: (tissue enhanced, 65.3 nTPM)
- PITX1: (tissue enhanced, 701.1 nTPM)
- TP53I3: (tissue enhanced, 121.5 nTPM)
- BICDL2: (tissue enhanced, 101.5 nTPM)
- RNASE7: (tissue enhanced, 70.4 nTPM)
- S100A11: (tissue enhanced, 4984.0 nTPM)
- RASSF10: (tissue enhanced, 5.7 nTPM)
- DUOX1: (tissue enhanced, 69.8 nTPM)
- PAK6: (tissue enhanced, 24.5 nTPM)
- PERP: (group enriched, 758.5 nTPM)
- SEMA3F: (tissue enhanced, 96.2 nTPM)
- ENSG00000258691: (tissue enhanced, 1.7 nTPM)
- GLTP: (tissue enhanced, 314.7 nTPM)
- CD164L2: (tissue enhanced, 19.3 nTPM)
- ANXA1: (tissue enhanced, 7699.2 nTPM)
- DTX2 (deltex E3 ubiquitin ligase 2): (tissue enhanced, 51.1 nTPM)
- SPRR3: (tissue enhanced, 18307.4 nTPM)
- GDPD3: (tissue enhanced, 66.4 nTPM)
- KRT15 (keratin 15): (tissue enhanced, 1708.0 nTPM)
- PHLDA2 (pleckstrin homology like domain family A member 2): (tissue enhanced, 43.5 nTPM)
- NMU: (tissue enhanced, 96.3 nTPM)
- LYPD3: (tissue enhanced, 1070.5 nTPM)
- S100P: (group enriched, 584.2 nTPM)
- DSC3: (group enriched, 93.2 nTPM)
- DEFB4A: (tissue enhanced, 150.9 nTPM)
- SFTA2: (group enriched, 48.9 nTPM)
- TENT5B: (tissue enhanced, 107.7 nTPM)
- TGM5: (tissue enhanced, 11.4 nTPM)
- S100A9: (group enriched, 30106.4 nTPM)
- TFAP2C: (tissue enhanced, 27.5 nTPM)
- TICAM1: (tissue enhanced, 44.2 nTPM)
- ANXA8L1: (tissue enhanced, 174.7 nTPM)
- UGT1A7: (tissue enriched, 78.7 nTPM)
- PKP3: (tissue enhanced, 283.5 nTPM)
- SACK1C (scaffolding CK1 anchoring protein C): (group enriched, 31.5 nTPM)
- EPHX3: (group enriched, 66.3 nTPM)
- MUC20: (tissue enhanced, 44.0 nTPM)
- TGM1: (tissue enriched, 697.8 nTPM)
- FZD10: (tissue enhanced, 15.7 nTPM)
- ENSG00000282988: (tissue enhanced, 4.2 nTPM)
- PAX9: (tissue enhanced, 76.7 nTPM)
- HR (HR lysine demethylase and nuclear receptor corepressor): (tissue enhanced, 21.3 nTPM)
- SERPINB5: (tissue enhanced, 203.5 nTPM)
- FAM25A: (tissue enhanced, 510.0 nTPM)
- KRT5: (group enriched, 6496.3 nTPM)
- IL1RN: (tissue enriched, 1886.8 nTPM)
- ANXA2: (tissue enhanced, 1962.5 nTPM)
- ARHGAP27: (tissue enhanced, 87.9 nTPM)
- ZSWIM4: (tissue enhanced, 11.0 nTPM)
- A2ML1: (tissue enhanced, 538.3 nTPM)
- CNFN: (tissue enhanced, 2986.1 nTPM)
- MAL2: (tissue enhanced, 238.5 nTPM)
- SPRR1A (small proline rich protein 1A): (tissue enhanced, 3332.0 nTPM)
- DLK2: (tissue enhanced, 11.7 nTPM)
- SPRR2B (small proline rich protein 2B): (tissue enhanced, 51.2 nTPM)
- KRT4: (tissue enriched, 18547.1 nTPM)
- KRT6A: (group enriched, 7111.4 nTPM)
- TMPRSS11D: (tissue enhanced, 71.2 nTPM)
- LGALS9C: (tissue enhanced, 10.3 nTPM)
- DYNAP: (tissue enriched, 27.6 nTPM)
- ENSG00000286022: (tissue enhanced, 2.9 nTPM)
- MUC22: (tissue enriched, 16.7 nTPM)
- GBP6 (guanylate binding protein family member 6): (tissue enriched, 276.3 nTPM)
- AQP3: (tissue enhanced, 1457.5 nTPM)
- RNF224: (tissue enhanced, 3.5 nTPM)
- CELSR1: (tissue enhanced, 32.9 nTPM)
- MYH8: (group enriched, 15.0 nTPM)
- S100A8: (tissue enhanced, 36526.2 nTPM)
- PRDM1: (tissue enhanced, 51.9 nTPM)
- SAMD9: (tissue enhanced, 36.7 nTPM)
- SFN: (tissue enhanced, 2404.7 nTPM)
- RHBDL2: (tissue enhanced, 20.9 nTPM)
- SERPINB13: (group enriched, 170.7 nTPM)
- TBX6: (tissue enhanced, 13.3 nTPM)
- CASTOR1: (tissue enhanced, 50.5 nTPM)
- NIBAN2: (tissue enhanced, 591.8 nTPM)
- ATP12A: (group enriched, 10.5 nTPM)
- ZNF750: (tissue enhanced, 93.4 nTPM)
- RAPGEFL1: (tissue enhanced, 194.7 nTPM)
- GPR15LG: (group enriched, 205.1 nTPM)
- NHLH2: (group enriched, 2.2 nTPM)
- AKR1B10: (tissue enhanced, 211.0 nTPM)
- HMGA1 (high mobility group AT-hook 1): (tissue enhanced, 268.3 nTPM)
- ESRP2: (tissue enhanced, 64.1 nTPM)
- PKP1: (tissue enhanced, 404.9 nTPM)
- WNT10A: (tissue enhanced, 7.9 nTPM)
- SLC10A6: (tissue enhanced, 8.5 nTPM)
- TJP3: (tissue enhanced, 24.6 nTPM)
- KLK8 (kallikrein related peptidase 8): (group enriched, 115.9 nTPM)
- PHLDB3: (tissue enhanced, 43.0 nTPM)
- CKMT1A: (tissue enhanced, 82.6 nTPM)
- PTK6: (tissue enhanced, 104.2 nTPM)
- TPRG1: (tissue enhanced, 49.1 nTPM)
- RNF229: (tissue enhanced, 65.5 nTPM)
- CLCA2: (tissue enhanced, 110.4 nTPM)
- MPP7: (tissue enhanced, 34.6 nTPM)
- KRT6C: (tissue enhanced, 792.4 nTPM)
- CWH43: (tissue enhanced, 19.7 nTPM)
- SERPINB11: (tissue enhanced, 25.7 nTPM)
- GRB7: (tissue enhanced, 58.0 nTPM)
- ADH7: (tissue enriched, 188.6 nTPM)
- ERO1A: (tissue enhanced, 169.0 nTPM)
- SERPINB3: (group enriched, 760.5 nTPM)
- CSTB: (tissue enriched, 20478.4 nTPM)
- GPR78: (group enriched, 6.3 nTPM)
- ADGRF1: (group enriched, 17.0 nTPM)
- SACK1H: (tissue enhanced, 68.1 nTPM)
- DENND2C (DENN domain containing 2C): (tissue enhanced, 16.6 nTPM)
- CCDC120: (tissue enhanced, 34.6 nTPM)
- DAPL1: (tissue enhanced, 233.8 nTPM)
- SDR16C5: (tissue enhanced, 38.2 nTPM)
- PPL (periplakin): (tissue enhanced, 697.4 nTPM)
- FAM25C: (group enriched, 21.2 nTPM)
- RARG: (tissue enhanced, 137.7 nTPM)
- SEMA4B: (tissue enhanced, 119.6 nTPM)
- TTC9: (tissue enriched, 60.0 nTPM)
- DSC2 (desmocollin 2): (tissue enhanced, 160.9 nTPM)
- CLDN17: (group enriched, 6.1 nTPM)
- IGFL1: (tissue enhanced, 114.5 nTPM)
- CRABP2: (group enriched, 1174.0 nTPM)
- ELF3: (tissue enhanced, 229.3 nTPM)
- EPS8L1: (tissue enhanced, 120.5 nTPM)
- GSTP1: (tissue enhanced, 2859.0 nTPM)
- TMPRSS4: (tissue enhanced, 81.7 nTPM)
- FAM135A: (tissue enhanced, 28.1 nTPM)
- UPP1: (tissue enhanced, 42.3 nTPM)
- SACK1D: (tissue enhanced, 81.8 nTPM)
- RBBP8NL: (tissue enhanced, 8.7 nTPM)
- KRT19: (tissue enhanced, 857.0 nTPM)
- SPRR2E: (tissue enhanced, 1664.7 nTPM)
- MALL: (tissue enhanced, 482.8 nTPM)
- NECTIN4: (group enriched, 96.0 nTPM)
- SPINK5: (group enriched, 953.6 nTPM)
- TXNDC17: (tissue enhanced, 178.4 nTPM)
- LGALS9B: (tissue enhanced, 14.6 nTPM)
- GRHL3: (tissue enhanced, 102.2 nTPM)
- E2F2: (group enriched, 8.3 nTPM)
- HILPDA: (tissue enhanced, 158.6 nTPM)
- FUT3: (tissue enhanced, 150.8 nTPM)
- ZNF296: (tissue enhanced, 9.4 nTPM)
